GO term: pectin acetylesterase activity
Species: Arabidopsis thaliana
Database: Gene Ontology annotations
Description: Catalysis of the reaction: pectin + H2O = pectate + acetate. This reaction is the hydrolysis of acetyl esters of pectin, producing pectate, partially esterified pectin.
Identifier: GO:0052793
Parent terms: is a carboxylic ester hydrolase activity
Aspect: molecular function
Evidence codes: IBA biological aspect of ancestor; IDA direct assay; IMP mutant phenotype

Genes annotated directly (2):
- AT2G46930 (Pectinacetylesterase family protein): enables, IDA PMID:25115560; IMP PMID:25115560; IBA
- AT5G23870 (Pectinacetylesterase family protein): enables, IDA PMID:25115560; IMP PMID:25115560; IBA

Genes annotated directly: enables, IBA (8):
AT1G09550, AT3G62060, AT5G26670, AT4G19420, AT5G45280, AT1G57590, AT3G05910, AT4G19410
